Gene list: G31665QC
Species: Homo sapiens
Database: Enrichr library GlyGen Glycosylated Proteins 2022
Set type: proteins carrying a glycan
Resource: https://www.glygen.org/

Genes (26):
LEPR, HEG1, CDH13, ITIH4, ICAM2, HRG, PLXNB2, FCGBP, MMRN2, TREML2, OSMR, SERPINA3, LYVE1, NRCAM, HP, DSC2, CTSL, PTPRF, FETUB, FAP, PTPRC, ADGRL4, ORM1, DBH, SEZ6L2,
EPO
